# regulation of GTP binding (GO:1904424)

Organism: Mus musculus
Source: miEAA, GO Annotations indirect mature

microRNAs (5):
- mmu-miR-425-5p
- mmu-miR-149-5p
- mmu-miR-24-3p
- mmu-miR-155-5p
- mmu-miR-297a-5p
